Organism: Mus musculus
Source: TFLink, small- and large-scale evidence (part 1 of 6)

Targets (18951):
Polrmt, Sbk1, Phf3, Csf3, Sccpdh, Klhl8, Slit2, Parp12, Faap20, Alyref, Alpl, Pygl, Gm21970, Igkv4-57, Rnf214, Ccdc40, Pilrb2, Shisal1, Exosc10, Scap, Pygb, Lce6a, Cemip2, Foxo3, Apeh,
Gm10135, Atp5mj, Vsig2, Npl, Gm10392, Cap2, Rbm7, Creb3l3, Spmip2, Smarcd1, Slc5a1, Mgat5, Psmc3ip, Aox4, B3galt2, Sp8, Saxo4, Timm22, Serp2, Arhgap32, Epn1, Zwint, Abat, Dnajc7, Evi5,
C8b, Fry, Timm21, Eci2, Mcm6, Psip1, Nptn, Cox6c, Ift74, Podxl, Chrm4, Serpinb6a, Gnl2, Stc1, Trgc4, Ncbp2, Wdr43, Akr1c13, Acadm, Elf3, Eif4g3, Atp6ap1, Gipc1, Cmtm2a, Grm2,
Rrp1b, Cda, Thap11, Chid1, Nup214, Btbd19, Nadsyn1, Hmox2, Itgb1bp1, Pp2d1, Slc36a4, Rapgef6, Grik5, Rab4a, Capn5, Kdsr, Chmp5, Bbs2, Trav6d-4, Coxfa4l3, Wfdc16, Or5w1, Lmod2, Srfbp1, Acly,
Cdyl, Or4k15c, Glod5, Ahcyl2, Hdgfl1, Bloc1s4, Ighv1-80, Fgf20, Fam117b, Arsj, 6430550D23Rik, Noxa1, Slc10a3, Rdh5, Parvg, Irx4, BC048679, Ints2, 1700001K19Rik, Zfhx4, Tuba8, Psen2, Zbtb40, Gm10277, D130043K22Rik,
Enho, Bglap2, Mall, Pmm2, Pla2r1, Sugp1, Nipsnap1, Cyb5rl, Vmn1r13, Prap1, Cept1, Ambp, Trbj1-6, Nxph1, Or8k38, Eda, Rac1, Cimip2b, Tmem63a, Hsd3b2, Myo7b, Clec10a, Mrgprg, Lipg, Pdia3,
Tmx4, Vmn1r6, Ammecr1l, Dvl3, Col9a1, Akirin2, Cfap184, Tubb2a, Lum, Alg2, Cntn2, Ss18l2, Cyp4f14, Ddc, Gm19426, Brf2, Sh3rf2, Spag9, Rmc1, Pam16, Rnf40, Extl3, Gm10447, Pate1, Lcn11,
Zfp420, Nf2, 4933407L21Rik, Zfp369, Tsc2, Azin1, Plac1, Tcp11, Ms4a15, Cst3, Ca7, Gucy1a2, Efcab8, Esf1, Afdn, Prmt6, Gpx4, Fam124b, Prelid3b, Ptprh, Apobec2, Dcc, Klrd1, Cyb5a, Ankrd42,
Bzw1, Lck, Ltbp1, Zfp354a, Topors, Itpripl2, Pkdcc, Nr4a1, Prdm15, Slc46a2, Or6b13, Fbxo30, Gzma, Uqcr10, Sardh, Nipa2, Psmb3, Btrc, Lrp2, Cox11, Zfp644, Pard6g, Laptm4a, Zfat, Med20,
Rpn1, Pwp2, Alox5, Tbc1d23, Dmbx1, Tuft1, Mat2a, Olfm3, Utp18, Krcc1, Sfrp1, Becn2, Pi4kb, Sirt5, Abtb3, Ksr2, Gng3, Bcl9l, Rabl3, Tlcd4, Hmgb4, Rbfa, Dgkg, Zfp940, Vmn2r90,
Pink1, Rwdd2b, Dlgap1, Rbm47, Tagap1, Eif2ak3, Gpr4, Cyp1b1, Mrps11, Trim68, Smim20, Zdhhc3, Kcnn4, Galnt16, M1ap, Mei1, Snrnp40, F11r, Jak1, Wnt10b, Nkx6-3, Mepce, Scnn1g, Adgrl2, H1f0,
Mrpl22, Spta1, Brinp3, Igkv4-51, Acbd6, Pygo1, Ube4a, Krtap19-9b, Mtmr10, Pcp4, Agbl5, Kcns2, Dnmt3l, Cdx2, Herc6, Ecrg4, Rnft2, Hnrnpm, Ppp1r15b, Itpr2, Mettl25b, Itgav, Cd96, Or8u9, Commd7,
Eml6, Wfdc10, Grik2, Kxd1, Slc2a6, Slc6a6, Hes2, Kif6, Tmem94, Med13l, Erc1, Timm17b, Cttnbp2, Terb2, Dmac2l, Pglyrp4, Nrtn, Polg2, Ints11, Vgf, Spag5, Sult4a1, Lhx2, Cnga3, Clk1,
Fam199x, Ift70a1, Mthfd2, Tex19.1, Cd5, Emsy, Zfp975, Rilpl1, Lix1, Fam220a, Col15a1, Eif3l, Xkr7, Prodh2, Necab2, Dlk1, Vps18, Ubp1, Gdpd3, 2310033P09Rik, Gbp6, Iqub, Dop1b, Tes, Cit,
Cd9, Rars1, Slc25a1, Abhd10, Mrpl57, Il36b, Nog, Crxos, Cmtm8, Heatr5b, Stag3, Arhgef28, Dnajc2, Gga3, Dcn, Dnlz, Uxs1, Atp6v1f, Aqp9, Tbc1d20, Tmem132b, Psg25, Kcnh8, Apoc2, Dzip1,
Gstt2, Slc51b, Rmnd1, Itch, Slc7a4, D3Ertd751e, Lsm14b, Luzp1, Smco1, Atp12a, Ugt2b35, Stk17b, Oxa1l, P2rx4, Chpf, Nell1, Vma21, Trp53rkb, Puf60, Zfp146, Gpr15, Vmn2r19, Defb40, Slx4ip, Spty2d1,
Klra8, Rasgef1c, Igkv2-109, Olfr64, Lamtor2, Oas1b, Qtgal, Svs6, Or13c25, Pik3ip1, Zfpm2, Ces2b, Abhd14a, Nus1, Plekhg2, Krtap4-1, Hmgn1, Zfp316, Safb, Zbtb8b, Zzz3, Mast1, Rps24, Ccnc, Dhrs1,
1110004F10Rik, Rag2, Mecr, Xylt1, Tbc1d2, Axin1, Tmem141, Mrpl30, Shpk, Pla2g2a, Prex2, Or52e18, Ldc1, Baz1b, Lmnb1, Ninj1, Atp6v1g2, Stx1b, Hira, Mcub, Ccbe1, Kctd5, Galnt7, Tm4sf4, Grcc10,
Prelp, Timmdc1, Adam3, Hspa4, Paf1, Cth, Clcn1, Nup50l, Sgsm1, Napg, Gphn, Or52e8, Utp11, Klkb1, Hk2, Nipa1, Suco, Or5h17, Arid5b, Rgs6, Gstt4, Tmcc1, Or12e9, Lyrm4, Pnisr,
Gm5113, BC106179, Trpc4ap, Xrcc6, Tmem63b, Sorbs1, Ints7, Cldn13, F830016B08Rik, Parp14, Nudt16l1, Prrc2a, Ccdc3, Prss3, Chmp1b2, Dpm1, Itm2c, Gm26992, Retreg3, Lingo3, Gm10845, Ugt2b36, Or5m5, Ywhaz, Ylpm1,
Fam219b, Ppp1r12a, Siva1, Slc39a13, Hacl2, Atm, Ccdc92, Pitpnm1, Asgr1, Prxl2c, Smim11, Krtap20-21, Txndc8, Camk4, Fli1, Gm20458, Zfp935, Ndufv2, Sppl3, Gcsam, Selenoi, Pik3cg, Gsg1l2, Kremen2, Cpq,
Slc9a4, Zcchc7, Rbm38, Elfn2, Poc5, Tmed7, Sesn2, Mix23, Me2, Fancb, Rpain, Crabp2, Gm29094, Gm28051, Rnf4, Noct, Plekho1, Ahctf1, Gcfc2, Or13c7, Nuf2, Arl5a, Ldhc, Selenok, Trps1,
Rbm25, Herc3, Cdc34, Tmprss7, Dio2, Mavs, Notch4, Krt73, Lrfn3, Actl6b, Ifi27l2b, Nrg4, Mlst8, Mmp23, C1qb, Hlx, Smim5, Gfpt2, Nudt18, Or2j6, Pigl, Zfp473, Cdc14b, Ctxn1, Ddost,
Siglece, Galm, Sirt7, Sdhd, Slc28a2b, Ddx19a, Gask1a, Zfp948, Mrln, Gdf9, Pasd1, Dkk3, Arrdc4, Phf12, Taar1, Dnpep, Map3k13, Cpsf3, Zc3h13, Cxxc4, A730071L15Rik, Mturn, Etv5, Ppp1r27, Enthd1,
Zfp141, Rcan1, Ada, Rhbdl3, Chrm5, Homer2, Ighv5-2, Or10g3, Frrs1l, Katnip, Mtf1, Or52b4i, Or9a7, Ptprs, Brms1l, Rad9b, Cyp27a1, Ubac1, Pomt2, Smim1, Zbbx, Commd10, Fstl4, Hgh1, Psmb10,
Taz, Gng14, Gpank1, Or51e1, Ccsap, Cav1, Kdr, Rhobtb3, Ppef2, Evpl, Asap1, Peli2, Rgs8, Nfkbie, Krtap4-6, Trim52, Hgsnat, Tex44, Asb17, Shisa7, Kdelr1, Gm3604, Ddx21, Ncapg, Lypd8l,
Aldoa, Fzr1, Mrps27, Cetn3, Wnt16, Ptprf, Ppp2r5e, Erbb2, Aldh1l1, Ugt3a2, Gimap3, Zfp281, Htr1a, Nfe2l2, Cox7a1, Aptx, Acot1, Cic, Ighv1-78, Ppp2r3a, Or10ag56, Tcp10a, Gm11042, Trim56, Itpr3,
Egfl7, Xdh, Ccdc87, Patl2, Ypel2, Tbc1d4, Efnb2, Anxa1, Cytl1, Nfyc, Utp25, Itgb4, Trmt2a, Zfp14, Igkv9-123, Tbc1d7, Rell1, Slc26a6, Ifna1, Brd4, Or1j11, Mterf4, Ptprn, Pld5, Zfp944,
Sh2b2, Serf2, Col14a1, Npff, Cacna1c, Gramd1b, Pmaip1, C1ra, Sfta2, Eno1, Foxm1, Marf1, Slc25a25, Rtl6, Slc35g1, Cables1, Kirrel3, Or2h1b, Fam151b, Or13a22, Traj18, Ankrd6, Plcg1, Scgb1b24, Gm17535,
Lyn, Frmd6, Rnf187, Tnnc2, Vmn1r38, Pard6a, Ca2, Abcc2, Pom121l2, Krt6b, Or13a1, Ube2d3, Cd200r3, Krt80, Bloc1s5, Slu7, Slc30a4, Zfp386, B4galnt3, Mfap3, Or5ac20, Serpine1, Serpinh1, Coro1b, Rrp9,
Mogat2, Mapk6, Ell2, Ndufaf6, Samd5, 2210418O10Rik, Pigw, Psmd10, Gm7945, Trbv12-1, Tab2, Cyba, Esyt3, Clta, Pts, Extl1, Tert, Smim24, Arc, Tcfl5, Prr16, Tceal5, Slc35f1, Or55b4, Otud5,
Or6c212, Itga1, Nos2, Ighv8-2, Nhej1, Pde6b, Arf6, Lhx5, Eloa, Trnp1, Ism2, Acat1, Zfp36l1, Ankrd11, Tmem243, Tjap1, Nectin2, Mmp8, Ccdc73, Tmem273, Smpd2, C1qtnf5, S100pbp, Thbs1, Il2,
Mre11a, Spesp1, Or4c15b, 3300002I08Rik, Klk1b16, Etf1, Lypd6, Lsm8, Prr14, Olig2, Scyl1, Eps8, Maf, Kcnj13, Slc26a11, Rep15, Tpi1, Apobec3, Mfsd6, Slc9a1, Qsox1, Wnt5a, Slc47a2, Timp2, Adamts5,
Ms4a12, Zfp648, Fbn2, Tmem184c, Trappc9, Dcstamp, Tssk3, Tnks, Il20, Rcbtb1, Dnajb6, Reep5, Bcl2l14, Phf13, Ctif, Tefm, Sec16b, Tmem169, Adgrd1, Clmn, Accs, Ms4a8a, Pold1, Foxc1, Or9g3,
Stk31, Tmem204, Arpc3, Cyp4f13, Or7g27, Fam204a, Rgs20, Scaf8, Usp22, Disc1, Vgll3, Golga3, Gm2174, Zfp957, Lyrm2, Nmur1, Ighv8-11, Rusf1, Cfap251, Acot2, Meis2, Garin1a, Fkbp15, Mapk9, Cdhr1,
Cyth4, Mybphl, Gm49948, Mybph, B9d2, Dio1, Tbc1d30, Pepf, Kcnh3, Krtap27-1, Myrip, Fabp9, Rbm34, Slc6a9, Rab34, Chrne, Ccdc172, Srek1, Faxc, P2rx2, Fbxw19, Acot8, Zfp251, Isg15, Glrb,
Synrg, Lenep, Tmem51, Ly6g2, Arl2bp, Plp1, Aarsd1, Palld, Gjd4, Cd5l, Mxi1, Copz1, Unc50, Ybey, Arpc5, Plekha2, Syt17, Frmpd1, Coro7, Srrd, Vmn1r32, Stxbp3, Sirpa, Lime1, Slc9a6,
Spint1, Lasp1, Wiz, Sbno2, Cldn23, Pcdhga9, Slco3a1, Gstcd, Eif4enif1, Phldb1, Tyw2, Nans, Lekr1, Fam110d, Nyap2, Cpb1, Stpg1, Bckdk, Timd4, Sh3bp5l, Tnfaip3, Ephx4, Pigp, Klhl23, Dennd2a,
Slc72a1, Cblb, Atp6v1d, Lypd3, Zfp951, Angptl2, Slc28a1, Or13p8, Gfod1, Lrtm2, Gm10549, Kif11, Aga, Rnf6, H13, Zdhhc8, Themis3, Psma3, Prr33, Tmem234, Clvs2, Nrxn3, Ppp1r3e, Aff2, Adnp2,
Igflr1, Ifnk, Arhgap23, Prss47, Traj15, Ppp4c, Scn2b, Ca5a, Optc, Smdt1, Ydjc, Sytl2, Ccl27a, Prodh, Igkv10-96, Klhdc3, Gsta4, Etfb, Aimp2, Ociad2, Asf1b, Gjb1, Susd6, S100a6, Pbx4,
Neurod4, Traj5, Fam227b, Actn1, Tnpo1, Pnldc1, Clcn7, Gfus, Gm4861, Hmmr, Taar8c, Sucla2, Dennd4c, Prrt4, Kpna4, Krtap4-9, Dennd5b, Apoo, Fbxo3, Sf3a2, Cd209a, Mcu, Mrpl54, Cd163, Efcab6,
Chadl, 4933427D14Rik, Megf9, Ece2, Kcnc2, Mvp, Paqr5, Fntb, Arl11, Tram1l1, Clpb, Cd320, Zfp964, Cimap1d, Gm10797, Sdha, Ebpl, Wfdc13, Fpr2, Lzic, Wfdc9, Ppp1r14b, Nkapd1, Aurkaip1, Pole2,
Nupr1, Ruvbl2, Itga3, Nobox, Slc25a16, Litaf, Vps8, Trim72, Klhl26, Il10, Pdcd1, Vps37b, Rps18, Numb, Otud6b, Tas2r125, Ctdnep1, Tbc1d2b, Pnpo, Fhl3, Klk9, Cnot8, Gpaa1, Zfp988, Yap1,
Adora1, Tjp1, Snapc5, Itln1, Jkampl, Iqch, Casr, Or2l13, Edf1, D5Ertd579e, Igkv6-23, Slc23a4, Atp13a4, Dock4, Cgref1, Zfp24, Icam5, Trnau1ap, Fn3k, B2m, Slc17a3, Padi3, Limch1, Ddx4, Zfyve19,
Slc9a3, H2ac8, Brd8, Drc11l, Slc44a2, Pnkd, Nubpl, Pradc1, Atg10, Or52e4, Rrm1, Btaf1, Nanos1, Srbd1, Gch1, Rptn, Fam174c, Agap1, Tprn, Jmy, Cyp20a1, Scd2, Or4c31, Or5t16, Ankrd9,
Psors1c2, Smndc1, Ccdc177, Pfdn6, Nme4, D17H6S53E, Gpatch3, Trbj2-7, Zfp160, Mcpt4, Prelid2, Ccdc85b, Eif2s1, Dalrd3, Ap2a1, Spata25, Prr32, Kctd3, Tspyl1, Ighv1-23, Zc2hc1a, Fdx2, Parp11, Rasef, Csmd3,
Foxo4, Ighv1-85, Amotl2, Ankk1, Tpr, Clic5, Ifnz, Amigo1, Ccdc88c, Sdr42e1, Ssr4, Nmur2, Ascl4, Bsdc1, Mmp20, Maml2, Abhd17a, R3hdm4, Map2k7, Phospho1, Gfer, H2ac18, Gprin1, Pah, Rcc1l,
Insyn1, Slc25a27, Mcf2, Peg10, Rab39a, Glipr1l2, 4930544D05Rik, Fxr2, Slc16a8, Ptges2, Wscd1, Dpp9, D630044L22Rik, Sap25, S100a2, Dnajc21, Ier2, Oscar, Cenpf, Ogfr, Camsap2, Dnmbp, Spata4, Armc10, Tm9sf2,
Gpn2, Upb1, Rap1gds1, Slc5a4b, Tas1r1, Sgo2, Ppp1r10, Zhx2, Or13a19, Acan, Rnf17, Drc4, Esrp2, Cmas, Rap1gap, Mcc, Haus8, Fance, Plcb4, Scrt1, Slc28a2, Wdr45, Gm21961, S100a14, Or1e31,
Gm26596, Cfap77, Slc4a7, Igkv4-91, Osbpl1a, Htr6, Acvr1c, Hif3a, Atp10d, Nkx1-1, Kif18b, Slc22a17, Sac3d1, Ighv2-6-8, Or6c2, Cog8, Dbn1, Dtx3, Pi16, Ppp1r1b, Ephb4, Dsc2, Vipr1, Fut9, Cfap300,
Blnk, Gjc1, Ush1c, Rnf144a, Cyp2ab1, Tas1r2, Phf11b, Trav16d-dv11, Gfpt1, Krtap20-23, Cdc26, Wnt3a, Mpi, 4930519P11Rik, Slc4a11, Naxe, Kcnj6, Potefam1, Epc2, Cetn1, Nscme3l, Id1, Borcs6, Rpl37, Msi2,
Or1e21, Tmem213, Kansl2, Uqcc3, Thoc6, Cd40lg, Rgs9bp, Ppp1r16b, Bmp6, Sez6l, Kdm4d, Cbll1, AY358078, Uap1l1, Abcb8, Dnajc1, Zfp853, Cldn1, Or2k2, Traj39, Gstt1, Atp5f1d, Msr1, Snx25, Cutal,
Slc25a53, Romo1, Zfp952, Lpar2, Cds2, Ldlrap1, Slx9, Nav2, Cfc1, Gm11027, Vps37d, Sfxn5, Speer4c2, Cyp2d10, Ptcd3, Ldlrad2, Ripk4, Zfp1006, Gpm6b, Kbtbd12, Zgpat, Or2aj5, Zc3h4, Inpp5f, Uqcc2,
4933402N03Rik, Mcmdc2, Dcp1b, Dclk1, Coq10a, Lama5, Pagr1b, Zap70, Selenbp1, Igkv5-37, Rc3h2, Wdr5, Igsf3, Topaz1, Ripply2, Klhdc2, Diablo, Kctd17, Slc45a2, Ttc28, Riox2, Cdkn1c, Pdzrn4, Abraxas2, Fbxo22,
Tnfsf14, Tab3, Gabpa, Folr1, Klhdc8b, Llph, Draxin, Dnmt1, Gtsf1, Haus1, Prss40, Defb52, Mybpc2, Wnt9b, Zfp773, Lgals8, Etnk2, Ifitm10, D430041D05Rik, Gtsf2, Wipf1, Eri3, Bambi, H2-Ab1, Ttc17,
Plpp1, Rgcc, Yif1a, Mdga1, Zfp280d, Cxcl10, Maea, Myh3, V1ra8, Cmc1, Lamtor5, Snx3, Stx8, Ms4a20, Sltm, Gfra1, Trpd52l3, Fam120c, Cspg5, Arhgap29, Cabyr, Cry1, Ints1, Rae1, Slc12a2,
Gm10198, Ext1, Bpifb9a, Saxo6, Palmd, Cfap65, Mib2, Ctnna3, Or5b97, Trim45, Gypc, Sox30, Pter, Dhcr7, Map3k3, Tmem201, Wdr70, Calhm5, H60b, Cdh15, Pip4k2a, Rbm22, Pkia, P4ha3, Scube3,
Krt40, Idnk, Tdrp, D7Ertd443e, Klk1b5, Rab24, Gm43191, Fuca2, Hapln1, Wnt3, Tmem176a, Lrrc66, Cs, Pttg1ip, Ctdsp2, Nfil3, Cenph, Nhlrc2, Slc26a3, Nkg7, Aldh2, Nup210, Prkar1a, Cog7, Scrn3,
Golga7, Or7a40, Ncmap, Or8g36, Dpagt1, Orc3, Fam209, Hnrnpd, Kcp, Or13j1, Tnfrsf18, Mlkl, Serpinb1b, Zfp984, Gm28041, Serpina16, Adcyap1, Il17c, Gemin6, Tom1l2, Irx5, Col26a1, Rinl, Arhgef37, Mob3c,
Smg9, Polr2k, Ctf2, Plekhm1, Inpp5d, Lypla1, Mtmr11, Smarca4, Slc35f4, Or4a76, Lrrc28, Vmn1r70, Stra6, Synpo2l, Traf4, Acta2, Npr3, B4galt3, Pcbp3, Pdzrn3, Dtnbp1, Fgf3, P3r3urf, Pcdhgb7, Fyb2,
Gpr107, Adam9, Or5h26, Prkag2, Tubb4b, Kifc1, Prom1, Ntf3, Eif3m, Gm37240, H2aj, Ecel1, Ighv1-54, Map3k9, Rnf215, Pde3b, Vmn1r197, Myocos, Mapk10, Mat1a, Acp7, Snrpf, Ctrl, Fam131c, Il15,
Has1, Smim29, Hao1, Tmbim4, Traf2, Dcp2, Bdp1, Pacsin2, Srgap2, Cd81, Or2d2, A630076J17Rik, Sgpp1, Trp53bp1, Th, Rexo2, Glyctk, Rbm12b1, Parp6, Rims1, Dock5, Mrps24, Mif, Cavin1, Rab40c,
Fbf1, Ttc9b, Cd300lb, Abca9, Slc12a1, Gata1, Pnoc, Pipox, Cyb561, Smg7, Gldn, Srsf9, Vps33a, Krt5, Inhba, Pcmt1, Pih1d1, Ttn, Urgcp, Kat6b, Gdf3, Flvcr1, Col7a1, Gm20715, Vmn2r63,
Cers6, Mbd5, Lynx1, Abca2, Cnga2, Shfl, Lrch1, Sbf1, Ssbp3, Ccdc14, Tmem64, Fam20b, Zbtb47, Zfp72, Surf2, Zc3h15, Rab37, Map3k11, Adh6a, Dgcr6, Zfp345, Thap1, Pea15a, B3galt5, Hs6st3,
Epb41, Fam50a, Thg1l, Cebpd, Mmp15, Thoc1, Kcnk12, Trbv16, Ccny, Atl2, Esco1, Lmf2, Adprs, Xrra1, Exoc6b, Tmem106a, Clrn2, A630001G21Rik, Kmt5c, Mchr1, Ppp6r1, Ache, Msh3, Cdk10, Gm12830,
Gsdmc4, Sin3b, Mrps18b, Agl, Hist1h2ap, Lztfl1, Med27, Pyroxd2, Nbea, Lrba, Map6d1, Vrtn, P2ry6, Mrpl3, Irx1, Slc22a6, Ptn, Trpv6, Fh1, Cbs, Tas2r16, Gas7, Emc8, Hmbox1, G0s2,
Fam229a, Trim67, Map9, Gm826, Atp6ap1l, Hspbp1, Cacng6, Far2, A3galt2, Gm6658, Tspan2, Coa8, Fam221a, D630011A20Rik, Mt4, Prkaca, Peak1, Rpl11, Ercc6l, Krtap12-21, Pisd, Nlrp6, Phlda2, Csnk1g3, Nlrp5,
Anks6, Nr1h2, Ppp1r37, Nsg2, Srp9, Igkv19-93, H2-T13, Lurap1, BC034090, Cwh43, Apbb1, Chat, Otub2, Tbkbp1, Cryge, Eif2ak2, Cfap46, Gm9949, Ip6k1, Septin8, Slc39a5, Traf1, Prkd3, Fgfbp3, Aoc1l2,
Dop1a, Zfp239, Chek2, Prss32, Klc3, Klra5, Zfp202, Cbln4, Myo1f, Or5m3b, Gramd1c, Insig2, Usp39, Pabpc6, Zfp947, Cd276, Marchf8, Cend1, Rnd3, Fam163b, Vamp3, Trub1, Caps2, Clcn3, Oas1d,
Plekhf2, Klc2, Zfp128, Or11g2, Gzmm, Rab19, Lpar3, Gimap5, Or9g20, Slc35a2, Cops5, Or14j3, Ppp3cc, Eif3i, Zc3h7a, Cox20, L1td1, Wdr45b, Zfp54, Or56a3b, Snx29, Pnma1, Or4c119, Vmn2r7, Htr7,
Got1l1, Lpcat4, Ceacam19, Med10, Tatdn1, Vps39, Ucp2, Nup88, Dzip3, Krt79, Prdm14, Tgfb3, Ube2t, Or2aa1, Or4d2b, Rbbp7, Rab11fip5, Casp8ap2, Fgf11, Arl4c, Or5aq7, Ssb, Eea1, Larp1, Gabarapl2,
A330017A19Rik, Pfn4, Adamts6, Fam20c, Clptm1, Pwwp3b, Tdrd3, Ptpn3, Dhrs7b, Thop1, P2ry12, Or6b1, Grm1, Siah2, Spaar, Gpx2, Slfnl1, Thada, Padi2, Zfp990, Msl3l2, Ccdc61, Gm29609, Vsnl1, Afm,
Fgf2, Cyp4f15, Fubp1, D16Ertd472e, Pcdh1, Prkaa1, Zfp61, Brinp1, Traf3ip2, Plk4, Fxyd6, Matn1, Lgals2, Npc1l1, Rsph1, Ttll10, Tas2r122, Birc7, Ncdn, Lrp1, Srgn, Rfx8, Gm10401, Kpna2, Atoh1,
Pnma2, Or5an6, Slc52a3, Gne, Arfgap2, Ccar1, Taf3, Dcun1d5, Emc6, Mrpl32, Mob1b, E2f7, Gpc4, Tmem120b, Tle5, Cst12, H2bc9, Gimap9, Gna11, Klk4, Calr3, Acte1, Tmed1, S100a8, Mblac2,
Osr2, Atxn1l, Slc25a42, Ddr1, Mup10, Klhl41, Bbof1, Rnf213, Dact1, Dffa, C5ar2, H2ac15, Ovca2, Ccdc28a, Ovol2, Col8a1, Ahsa1, Trbj2-2, Ap2a2, Plxna1, Fcrla, Fhl5, Eef2kmt, Dbf4, Mctp2,
Traj52, Tradd, Ifih1, Ssxa1, Galnt15, Gm14180, Hook3, Kif24, Or10am5, Ddb2, Ift38, Elob, Rundc3a, Kremen1, Trmt6, Wrnip1, Edem1, Cep41, Dbpht2, Heyl, Gnaz, Or8b57, Isoc2a, Slc45a3, H2-D1,
Gm10840, Trim41, Pcdhb18, Gjb3, Gm28374, Myocd, St8sia6, Fmnl2, Fancf, Cotl1, Fam217a, Zfp335, Gng8, H2bc27, Rhpn2, Syce2, Thap2, Cep126, Ndufaf7, Clec18a, Myl12a, Acadl, Gm5108, Ocm, Gm11032,
Derl1, Gm49486, Plaat3, Pias1, Nae1, Galnt11, Polr1g, Apmap, Dgcr8, Esco2, Clgn, Rai1, Elovl3, Pim2, Dlgap5, Ces1a, Orai2, Wdtc1, Klrc2, Ccr10, Gad2, Cox15, Cldn19, Tmem45b, Zkscan17,
Meak7, Best3, Fam229b, Susd3, Degs1l, Cdc5l, Prss53, Mbtd1, Cblc, Liat1, Rsad2, Gpx7, Ccndbp1, Cyb5r1, Gsc, Dnase1l3, Tnfrsf14, Irf2bp1, Gnat1, Kcnk3, Gpr17, Cdk6, Tspan3, Gla, Mrpl18,
Gpatch2, Kcnj16, Drc1, Thap4, Tmem65, Gpr142, Sema6a, Slc25a5, Slc9a7, Or2v2, Ube2h, Pim3, Tulp4, Htr2b, Rnf123, Miox, Snx10, Rhod, Cfap97d2, Mkks, A730061H03Rik, Cym, Plekhf1, Ankrd13c, Or5b96,
Armc5, Krt83, Alad, Nr0b2, Igfbp3, Frrs1, Erbin, Rps12, Cibar1, Pcdhga2, Atp4a, Srpk1, Or4k6, Kctd9, B4galt5, Odad3, Or51l4, Rsph9, Nsfl1c, Rps6kc1, Fabp4, Ppp1r18, Amhr2, 4930438A08Rik, Vmn1r231,
Slc5a12, Gm21969, Ugdh, Mapk1ip1l, Antxr2, Traj38, Grk3, Slitrk4, Gmps, Sdk1, Tcl1b1, Map1s, Xpa, 2310002L09Rik, Jph3, Elof1, D630045J12Rik, Esp6, Hipk2, Als2cl, Tcerg1l, Gm12728, Tmem248, Ifi44, Tmem38a,
Il17re, Irx2, Trav7-4, Gsdmd, Or7e173, Chmp4c, Eif3h, Fbxo43, Gtf2e1, Camsap3, Ampd3, Trpm2, Rpsa, Ripor2, Tamm41, Arl10, Vps35, Trmt1, Or2t48, Xrcc3, Zfp566, Abhd12, Cntln, Ccne1, Susd5,
Gfra4, Trim32, Igkv8-30, Acin1, Gab1, Bcl7b, Wnt8a, Neto1, Fmo9, Angptl8, Fam222b, Emb, Sh3gl3, Nlrp1b, Ntpcr, Psmd6, Vmn2r96, Tomm20, Npc2, Slc46a1, Vmn2r101, Gm13283, Asb4, Zfp111, Btnl2,
Klhl34, Bbs1, Slc38a4, Slbp, Vil1, Ptchd1, Ly6i, Ifi208, Lin7c, Fkbp8, Odc1, Ube4b, Skor2, Cxcr5, Sox4, Tspo, Cacna2d4, Pglyrp1, Hoxb1, Samd7, Gm11175, Mid1, Mogs, Drp2, Timp3,
Asb15, Chchd2l2, Hs6st2, Ido1, Epb41l4b, Or4c111, Rgl2, Tas2r113, Pla2g2f, Tram1, Lsm4, Bcl6, Helq, Wfdc17, Acox2, Rbm6, Gm10722, Srsf3, Aopep, Amdhd2, Tmem139, Letm1, Gm10801, Tfap4, Ifi205,
Gpbar1, Tmem69, Defb18, Sfxn3, Mtif3, Spin2c, Tmsb10, Pgr, Thbs2, Cav2, Sir2l1, Klhl1, Elapor2, 4930512M02Rik, Calhm6, Fhip1b, Mapk1ip1, Zfp953, Rnpep, Fbxo11, Vpreb3, Igkv6-25, Siral2, Iscu, Med8,
Gm5444, Tas2r7, Zfp37, Scamp5, Ppic, Lnpep, Crocc, Vmn2r70, Dnajb3, Stxbp6, St6galnac4, Bard1, Eif3j1, Zfp276, Cfap91, L3hypdh, Kat2a, Fat4, Gm9944, Bccip, Syt10, Tacc1, Vmn1r203, Fcmr, Ccl6,
Nphp4, Mmd, Dlg5, Cep85, Trmt1l, Higd1a, Nol7, Bpnt2, Tnfrsf13b, C1qbp, Drg1, Krt6a, Tmem212, Pgbd1, Rad23a, Cdh26, Ces2h, Vsig4, Gpc6, Irak1, Pja2, Stard5, Kcnu1, Or8b50, Lox,
Zfp51, Dhodh, Etaa1, Ppp1r1a, Cd3g, Ednra, Ccl5, Trappc2b, Ccer1, Igsf9b, Mlxip, Asb11, Rbfox2, Kifc3, Usp12, Cox16, Agtpbp1, Zbtb10, Cst11, Sez6l2, Enpp1, Mt-Cyb, Pkdrej, Shc2, Metap1d,
Gpr82, Chka, Srl, Vav2, Muc4, Mlf1, Atp5f1b, Pcyt1a, Gm20696, Emc1, Tfb2m, Polr2l, Usp14, Paqr4, Sema3d, Ube2o, Lrp8, Polg, Naa10, Irf1, Cdca7l, Sat1, Cdk7, Zfp646, Cse1l,
Usp35, Or2y12, Rpp21, Hsd17b4, Mfap3l, Slc49a3, Dpcd, Orm2, Epcam, Zfyve21, Ighv5-9, Sh3bp4, Lysmd1, Gm43738, Vcf2, Cstdc2, Sun2, Fnbp1, Klrc1, Slc5a5, Or5ap2, Sv2a, Klk1b1, Spock3, Klk10,
Tmub1, Snhg16, Il17rb, Fndc10, Tmem143, Uox, Clmp, Trmt10b, Ndufa7, Usb1, Ap5b1, Pcdhb4, Scamp1, Trim34b, Trp53bp2, Zfand4, Susd1, Cad, Mab21l1, 4930563M21Rik, Cyp2d22, Prepl, Cdca7, Dap3, Spink10,
Meioc, Gtf2e2, Etv6, Gas2, Sox21, Gm10032, Drc12, Ftdc2, Cab39l, Oas1c, Ikbip, Rcan2, Has2, Vars2, Slc3a1, Xpo7, Zfp712, Fam181a, Gdi2, Myo3b, Tas2r131, Gm13030, Csn3, Krt75, Ppargc1a,
Cxcl5, Kif15, Akap5, Pibf1, Kcnj14, Sco2, Trim30d, Rab27a, Coq7, Prr7, Or4b1, Vapa, Ceacam3, Mcrip2, Hexa, Slc9a2, Chrac1, Oosp2, Slfn9, Ttll3, Spryd3, Wdr3, Cnot11, Rab13, Pmp22,
Igf2bp2, Crnn, Clec4a4, Apol10b, Ndufb7, Gda, Dmrtb1, Mcf2l, Cdc42bpg, Cradd, Kctd20, Batf, Arhgef2, Maff, Mgst3, Zfp819, Polr1h, Trim71, Gm28434, Or9s14, Rps6ka5, Pafah1b2, Or1af1, Bhlhe40, Ccdc97,
Reln, Col1a1, Ubash3a, Nudt19, Cnga1, Abhd12b, Crisp1, Tnf, Trank1, Primpol, Mcrs1, Fam13c, Sox14, Ube2u, Tmem238, Blvrb, Aknad1, Usf3, Akr1b7, Slc25a48, Ccnl1, Etfa, Guca1a, Galr3, Siah3,
Slamf7, Ivns1abp, Zfp740, Prrg1, Dock7, Ppp1r3b, Chd6, Or10a4, Alg3, Gpcpd1, Pld6, Tfap2e, Prr15, Polr2a, Pcdhga10, Nr2f1, Ntn1, Atg5, Spag16, Gprc6a, Kcnj12, Defa29, Zfp583, Fnip1, Agfg1,
Ang, Psmb5, Sparc, A230072I06Rik, Ep300, Khdc4, Ppil4, Glyat, Upp2, Angel1, Il9r, Pcdhb15, Iapp, Zfp9, E2f6, Kntc1, Tymp, Asb13, Plscr1l1, Angpt1, Tas2r103, Itga8, 2900026A02Rik, Fcgr1, Daw1,
Rgs1, Rnf103, Grifin, Ribc2, St6galnac6, Tgm5, Fa2h, Gabrb1, Ccdc186, Calr4, Or2y3, Lrrc36, Cox17, Hint2, Ctxnd2, Serpinf2, Tmem198, Gm14569, Sgcd, Tmem219, Ndst3, Usp2, Henmt1, Prss45, Kif5c,
Glra3, Tekt2, Nlrp4f, Inafm1, Trib3, Pth, Eppin, Phf10, Wdr86, B3galnt2, S100a5, Tsc22d1, Poli, Zfp865, Gabra2, Ggct, Or10g1, Pcsk7, Cuzd1, Krt14, Atf2, Lpin3, Esyt1, Elovl1, Trgv2,
Krt76, Luc7l, Sipa1l2, Ccnb3, Urb1, P2rx1, Rnase11, Khdrbs2, Soat1, Cd300e, Nlrx1, Gpc2, Fras1, Krt42, Or4f47, Pkd2l2, Cyp2j5, Lrig2, Nhs, 4930404H24Rik, Atxn1, Rnf8, Atp9a, Reg3d, Sf3a3,
Dapk1, Or5h18, Gm10113, Smo, Hpcal4, Prss57, Acod1, Ogfod3, Nsun4, Arl6ip1, Arvcf, Gpr173, Lsm2, Rnls, Usp29, Atosa, Pyy, Or5b24, Ifnl2, Hmx3, Hoxd3, Or9m1b, Gm16485, Mad2l1bp, Fam135a,
Pwp1, Marchf6, Bcl7c, Kcns1, Fkbp1b, Ccnb1, Tekt1, Utf1, Fbxw16, Actr6, Ackr2, Trav3-1, Flt3l, Aldh1b1, Anxa4, Ikbke, Plscr1, Sar1a, Lmf1, Abcc3, Tmem132e, Ms4a4d, Aip, Nktr, Chrna5,
Ripor1, Pogk, Tigd4, Gm42878, Try5, Or4p19, Cspp1, Aldh1l2, Aldh1a7, Mrpl45, Stk36, Gtf2i, Tnfaip8l2, Zfas1, Actn3, Svopl, Lsm7, Card19, Dnajc5b, Dpp7, Gale, Maip1, Rps28, Cd4, Ptrh2,
Npat, Rack1, Myom3, Frg2f1, Rnf138rt1, Mmrn1, Tceal8, Mrps15, Aldh3b2, Trpm7, Fbxw9, Engase, Clybl, Or52a33, Fam241a, Dcbld2, Actl11, Depdc1b, Rpf2, Mphosph10, Zp3r, Or5d44, Cacna1g, Cyc1, Klhl20,
Mgarp, Vmn1r91, Gm16253, Tff3, Defb38, Cyp2b19, Heatr1, Map3k5, Slc22a23, Krtap3-1, Micall2, Or9s15, Ift43, Bmp2, Ssr1, Gm11232, Xirp2, Ap3m1, Fahd2a, Rpl15, Or1ab2, Bcas2, Gpsm1, Trim65, Serpina10,
Rit1, Guca2b, Fhl4, Slit3, Rfxank, Eif4a1, Nkd1, Efcab9, Gata6, Mettl27, Nagpa, Zfp775, Pmepa1, Or10ak16, Syt15, Chrdl2, Man2b2, Pla2g4c, Slurp1, Cep43, Or4a39, Phactr2, Sesn3, Ctnnbl1, Pnpt1,
Pced1b, Upf3a, Casq2, Dmc1, Gria3, Gm6401, Lamtor3, Vmn2r74, Igkv12-89, Vrk3, Map1lc3b, Vmn2r95, Il27ra, Pigr, Mapre3, Nags, Emilin2, Nr4a3, Hopx, Mydgf, Or4c3, Mipol1, Zfp428, Cplx4, Klra4,
Pbld1, Snx27, Zfp704, Spint4, Neurl4, Gja3, Rab44, Amfr, Nmrk1, Metap1, Ranbp1, Epb41l5, Gstm5, Fcgbp, Adck2, Xcl1, Fbxo34, 9930022D16Rik, Snph, Itm2a, Pcnx1, Trim7, Etfdh, Sgms1, Sgip1,
Ifit3, Lrrc8b, Vamp5, Ifnb1, Polm, Alpk3, Phkg1, Wdr27, H2-Oa, Agr3, Ppdpf, Castor2, H1f2, Haus3, C2cd3, Prmt2, Mknk1, Pirt, Sag, Ppp1ca, Or7g31, Cacna1s, Hoxa3, Adprhl1, Atp6v0c,
Zfp119a, Polr3k, Gm9936, Tsen2, Cherp, Dgat2, Ube2k, 9130213A22Rik, Dmrta2, Grina, Ffar1, Cck, Gskip, Kdm1b, Katnal2, Flg2, Tpo, Cited2, Abracl, Rps7, Crem, Tm7sf2, Nfkbia, Ms4a5, Sfrp2,
Hs3st3a1, Usp19, Bhlha9, Or51k2, Osmr, Dclre1a, Klk11, Gm21190, Ms4a6d, Mapkapk5, Ptk2b, Sugp2, Rps19, Rab29, Otulinl, Gnpat, Tmem59l, Cer1, Pdp1, Or4k5, Tbc1d9, Alox12b, Sofu1, Trdv1, Sema6c,
Maneal, Armcx5, Fgr, Tmed3, Acsm4, Mpc2, Or2z9, Rab17, Slamf9, Pate11, Pet117, Tiparp, Acp1, Gm5475, Or1q1, Wars2, Ptgdr2, Echdc2, Serp1, Eif4b, Prkag1, Vmn2r26, Trappc10, Jchain, Dux,
Gm21060, Ppfia4, Stx18, Pigg, Lcn4, Tctn1, Med4, Igf2, Defb10, Mrpl16, Igkv12-44, Slc25a33, Herc2, Frem2, Fabp12, Slc22a22, Tnni2, Mbd3, Glt8d2, Pde4d, Prtn3, Pcdh11x, Or7g29, Epb41l2, Angpt2,
Phldb2, Fbxo33, Ercc6, Arl5b, Adcyap1r1, Rbm11, Timm8a1, Ccdc201, Sash3, Them7, Zglp1, Nckap1, Crybg1, Baiap2l2, Npb, Capn12, Nutm2, Vmn1r214, Mtrf1, Tet1, Naa15, Gm5901, Ppp4r3a, Nek6, Ak7,
Rdh11, Cracdl, Fam98a, Rev1, Slc6a13, Acer3, Hba-a1, Nudt14, Spata2l, Tmem235, Huwe1, Mrpl19, Frem1, Serhl, Ttc39a, Piwil2, Sesn1, Zfc3h1, Arl14ep, Dsp, Slpi, Lyrm7, Nqo1, Zbtb24, Trav14-3,
Gm10160, Serpina6, Tmem165, Il3ra, Parp3, Orc4, Hmx2, Cnbp, Gpihbp1, Ikzf3, Akr1c19, Ift46, Neu2, Cpa5, Arap3, Lce1c, Stim2, Ube2fb, Map4k5, Mtor, Pax7, Piezo1, Mindy1, Or6d14, Ccna2,
Lrrc27, Rpl13, Iws1, Gid4, Usp24, B3galt1, Lbx1, Rps5, Gpat2, Mib1, Tmem115, Ticam1, Cars2, Mgat4b, Itgae, Arhgap31, Mrpl51, Stt3a, Kap, Nbr1, Ndrg3, Lsm3, Ube2g2, Amer1, Dscc1,
Plin4, Adam39, Rpl21, Or10ak13, Ddx46, Tpbgl, Atp5f1a, Cytip, Rag1, Or52ac1, Penk, Rassf8, Bpgm, Ptma, Mef2a, Slc17a7, Arid1a, Prpf18, Ebi3, Scfd2, Mcph1, Aqp5, Ppp4r3b, Top3a, Mgat4d,
Zfp219, Bpifa6, Dync2li1, Gm20532, Stau1, Camk2b, Ighv1-69, Arhgef4, Csnk2a2, Nod1, Foxe3, Tmem106b, Zfp872, Noxo1, Dpt, Prnp, Ighv1-4, Pgm5, Wdr26, Nek3, Gabbr2, Gpr27, Sumo3, Fbxo40, Selenow,
Tnfrsf4, Rassf9, Calhm1, Adgrg3, Lcat, Exoc3l, Phlda3, Tspan5, Scg5, Gm20422, Trmt13, Trav1, Setdb2, Rpl10a, Anp32e, Adam22, Oas3, Lrrtm4, Nim1k, Arid3b, Misp, Sdhaf1, Naa50, Fbxl16, Ints9,
Cggbp1, Clcnka, Bpifb2, Vgll4, H2ac13, Slc1a7, Shcbp1, Gfra3, Zfp763, Abi1, Uqcc4, Ang4, Arhgap1, Mkx, Ift172, Chil5, Ceacam12, Tspan14, Gprc5b, Fzd3, Usp34, Chst3, Slc7a12, Otx1, Tmem131,
Alk, Barx2, Or5c1, Wdr54, Slc14a2, Satb2, Pde8a, Snip1, Ppfia1, Ccdc86, Szt2, Aoc1, Rarres1, Ms4a13, Smim7, Plxna4, Kctd14, Ddx42, Ferry3, Gm20517, Exo1, Map10, Irs2, Brsk2, Mex3c,
Emx1, Auh, Ddias, Or12e14, Fasl, F11, Esrra, Npffr1, Mrpl1, Arl8b, Epm2aip1, Hsf2bp, Txnrd3, Nt5c1b, Ndufb6, Spint5, Gm17490, Slc19a3, Hivep2, Dhx57, Hemgn, Ankdd1b, Sgpp2, Plscr3, Ralgapa2,
Copg2, Or8d23, Dock9, Hsd17b8, Resp18, Notch3, Trip10, Ighv11-2, Aftph, Fbxl20, Eeig2, Dlg3, Bmp2k, Exosc1, Gtf2f1, Gas1, Lman2l, Rps21, Ucn, Gm37988, Wbp2, Scoc, Mgrn1, Ptger1, Igkv8-16,
Uchl3, Plxdc2, Or1i2, Dazl, Phax, Traj47, Or5p57, Rtn4, Vat1, Clic1, Dtwd2, Prdm8, Rasa2, Cacna1a, Smc4, Nfat5, Cchcr1, Dnah9, Ago4, Btbd17, Trpv2, Sh3tc1, Stambpl1, Vmn1r199, Rassf5

Transcription factor: Spi1 (Spi-1 proto-oncogene)
